PD180451
Homo sapiens, Probes & Drugs

Targets (4):
- CYP2A6 (cytochrome P450 family 2 subfamily A member 6): biochemical pActivity 6.22; cellular pActivity 6.68
- CYP2B6 (cytochrome P450 family 2 subfamily B member 6): biochemical pActivity 5.08
- CYP2C19 (cytochrome P450 family 2 subfamily C member 19): biochemical pActivity 4.54
- CYP3A4 (cytochrome P450 family 3 subfamily A member 4): biochemical pActivity 4.56
